Organism: Homo sapiens
Source: Enrichr library HuBMAP ASCTplusB augmented 2022
Set type: marker genes of a cell type
Resource: https://hubmapconsortium.github.io/ccf-asct-reporter/

Genes (103):
APOBR, NLRC4, FCGR3A, OSCAR, LYZ, FCN1, FCGR1BP, SIRPA, IPCEF1, JAZF1, F5, S100P, MS4A6A, CLEC1B, CSTA, APOBEC3A, SERPINA1, MNDA, SIGLEC7, ADGRG3, HCK, IL10RA, NCF1, CD101, CST3,
HMOX1, GPR84, FPR2, FCGR1A, IL18RAP, HCAR3, PADI2, SLC15A3, NCF1C, CLEC4D, FGR, SIGLEC9, ALOX5, TLR2, RETN, ACP3, FLVCR2, ITGAM, ARG1, BPI, CLEC12A, HP, CD68, MAFB, ANKRD22,
CCR1, VNN2, S100A12, NCF1B, TREM1, CLEC4E, LGALS3, CYBB, C3AR1, CD1D, GLT1D1, TLR8, FPR1, IL1RN, NFAM1, CD300LB, C5AR1, FCN, SIRPB1, NCF2, LILRA1, GPR65, CDA, HAL, LILRB3,
STX11, MCEMP1, HK3, TLR4, NOD2, LILRB2, ITGAX, PTPRJ, S100A8, LRRK2, VCAN, AQP9, S100A9, MPEG1, IFI30, PILRA, CD93, CFP, DYSF, KCNQ1, P2RY13, LRRC25, RASSF4, ADGRE1, PLBD1,
LILRA6, TYROBP, CD14

Gene list: CD14-positive monocyte - Bone Marrow
